# Alveolar Bone Loss

Organism: Homo sapiens
Source: Enrichr library DisGeNET
Set type: genes associated with a disease
Resource: https://www.disgenet.org

Genes (28):
ALPL C1R C1S CTSC CXCR2 DMP1 EDIL3 HGF IFNG IL10 IL15 IL17A IL1B IL6 ITGAL ITGB2 MFGE8 MMP13 SELP SPARC STAT6 TLR2 TLR4 TLR9 TNF
TNFSF11 TNFSF13 TNFSF13B
